Organism: Homo sapiens
Source: Enrichr library lncHUB lncRNA Co-Expression
Set type: genes whose expression correlates most with the named gene across public RNA-seq samples
Resource: https://amp.pharm.mssm.edu/lnchub/

Genes (100):
- KCTD11 (potassium channel tetramerization domain containing 11)
- GNA15 (G protein subunit alpha 15)
- AIM2 (absent in melanoma 2)
- GJB4 (gap junction protein beta 4)
- NECTIN1 (nectin cell adhesion molecule 1)
- MEAK7 (MTOR associated protein MEAK7)
- ADGRF4 (adhesion G protein-coupled receptor F4)
- BLCAP (BLCAP apoptosis inducing factor)
- KLC3 (kinesin light chain 3)
- CRYBG2 (crystallin beta-gamma domain containing 2)
- C4orf50 (chromosome 4 open reading frame 50)
- TRIM29 (tripartite motif containing 29)
- TMEM40 (transmembrane protein 40)
- ANKRD65 (ankyrin repeat domain 65)
- GUCY2F (guanylate cyclase 2F, retinal)
- LAMB3 (laminin subunit beta 3)
- ULBP2 (UL16 binding protein 2)
- SH3TC1 (SH3 domain and tetratricopeptide repeats 1)
- S100A2 (S100 calcium binding protein A2)
- GJB3 (gap junction protein beta 3)
- PHLDA3 (pleckstrin homology like domain family A member 3)
- GJB5 (gap junction protein beta 5)
- LYPD3 (LY6/PLAUR domain containing 3)
- KRT23 (keratin 23)
- ANXA8L1 (annexin A8 like 1)
- GPR87 (G protein-coupled receptor 87)
- C10orf55 (chromosome 10 putative open reading frame 55)
- CD3D (CD3 delta subunit of T-cell receptor complex)
- CAPN1 (calpain 1)
- PERP (p53 apoptosis effector related to PMP22)
- ARHGAP23 (Rho GTPase activating protein 23)
- SERPINB5 (serpin family B member 5)
- HCAR2 (hydroxycarboxylic acid receptor 2)
- MICALL1 (MICAL like 1)
- COL7A1 (collagen type VII alpha 1 chain)
- NECTIN4 (nectin cell adhesion molecule 4)
- SLCO5A1 (solute carrier organic anion transporter family member 5A1)
- CALML3 (calmodulin like 3)
- CDH26 (cadherin 26)
- CDH3 (cadherin 3)
- ADA (adenosine deaminase)
- RARG (retinoic acid receptor gamma)
- BCL11B (BCL11 transcription factor B)
- SH2D7 (SH2 domain containing 7)
- DEF6 (DEF6 guanine nucleotide exchange factor)
- WNT7B (Wnt family member 7B)
- LRTM2 (leucine rich repeat transmembrane protein 2)
- C1orf74 (chromosome 1 open reading frame 74)
- KRT32 (keratin 32)
- IER5 (immediate early response 5)
- PROM2 (prominin 2)
- PLEK2 (pleckstrin 2)
- SDC1 (syndecan 1)
- MYLK4 (myosin light chain kinase family member 4)
- EPHA1 (EPH receptor A1)
- TMIGD2 (transmembrane and immunoglobulin domain containing 2)
- CTSV (cathepsin V)
- KRT5 (keratin 5)
- CLMB (calcimembrin)
- GALNT1 (polypeptide N-acetylgalactosaminyltransferase 1)
- AMIGO2 (adhesion molecule with Ig like domain 2)
- HCAR3 (hydroxycarboxylic acid receptor 3)
- SYTL1 (synaptotagmin like 1)
- TINAGL1 (tubulointerstitial nephritis antigen like 1)
- FAM240C (family with sequence similarity 240 member C)
- SEMA4B (semaphorin 4B)
- PADI3 (peptidyl arginine deiminase 3)
- HES2 (hes family bHLH transcription factor 2)
- CYP27C1 (cytochrome P450 family 27 subfamily C member 1)
- EPHB6 (EPH receptor B6)
- CCL25 (C-C motif chemokine ligand 25)
- HRAS (HRas proto-oncogene, GTPase)
- PTCRA (pre T cell antigen receptor alpha)
- TRIM7 (tripartite motif containing 7)
- NEURL2 (neuralized E3 ubiquitin protein ligase 2)
- P2RY2 (purinergic receptor P2Y2)
- FSCN1 (fascin actin-bundling protein 1)
- PPP1R13L (protein phosphatase 1 regulatory subunit 13 like)
- S100A11 (S100 calcium binding protein A11)
- PLEKHN1 (pleckstrin homology domain containing N1)
- DUSP7 (dual specificity phosphatase 7)
- TNFRSF21 (TNF receptor superfamily member 21)
- HTR7 (5-hydroxytryptamine receptor 7)
- PITHD1 (PITH domain containing 1)
- FOXN1 (forkhead box N1)
- TBATA (thymus, brain and testes associated)
- IRF6 (interferon regulatory factor 6)
- PARD6G (par-6 family cell polarity regulator gamma)
- SACK1A (scaffolding CK1 anchoring protein A)
- PSMB11 (proteasome subunit beta 11)
- NET1 (neuroepithelial cell transforming 1)
- FLT3LG (fms related receptor tyrosine kinase 3 ligand)
- DGKA (diacylglycerol kinase alpha)
- RHOD (ras homolog family member D)
- TP53AIP1 (tumor protein p53 regulated apoptosis inducing protein 1)
- EFNB1 (ephrin B1)
- STX6 (syntaxin 6)
- S100A14 (S100 calcium binding protein A14)
- ITGB4 (integrin subunit beta 4)
- ANXA8 (annexin A8)

Gene set: LINC02677
